# absent cochlear hair cells

Organism: Mus musculus (genes given as human orthologs)
Source: Harmonizome dataset MPO Gene-Phenotype Associations
Set type: phenotype
Association: gene-phenotype associations from phenotyping studies of knockout mice
Measurement: association by various assays depending on phenotype

absence of the sensory epithelial cells of the cochlea; these cells are normally in synaptic contact with the auditory nerve (Mammalian Phenotype Ontology, MP_0004405)

Genes (19):
- LOC102723475 (potassium voltage-gated channel subfamily E regulatory subunit 1B)
- CYS1 (cystin 1)
- SRRM4 (serine/arginine repetitive matrix 4)
- POU4F3 (POU class 4 homeobox 3)
- TMPRSS3 (transmembrane serine protease 3)
- CLRN1 (clarin 1)
- SLC12A7 (solute carrier family 12 member 7)
- SLC12A2 (solute carrier family 12 member 2)
- KCNQ1 (potassium voltage-gated channel subfamily Q member 1)
- MYO15A (myosin XVA)
- USH1G (USH1 protein network component sans)
- SLC26A4 (solute carrier family 26 member 4)
- COL11A1 (collagen type XI alpha 1 chain)
- LAMA2 (laminin subunit alpha 2)
- ATP2B2 (ATPase plasma membrane Ca2+ transporting 2)
- FGFR1 (fibroblast growth factor receptor 1)
- SOX2 (SRY-box transcription factor 2)
- ATOH1 (atonal bHLH transcription factor 1)
- ACAN (aggrecan)

Link: http://www.informatics.jax.org/searches/Phat.cgi?id=MP:0004405
